Organism: Mus musculus
Source: Gene Ontology annotations
Aspect: biological process
Evidence codes: IBA biological aspect of ancestor; IEA electronic annotation; ISO sequence orthology; ISS sequence or structural similarity

Genes annotated directly (4):
- Akt1 (Akt serine/threonine kinase 1): acts upstream of or within, ISO
- Pck1 (phosphoenolpyruvate carboxykinase 1, cytosolic): acts upstream of or within, ISO
- Insig2 (insulin induced gene 2): acts upstream of or within, ISO | involved in, ISS; IBA; IEA; ISO
- Insig1 (insulin induced gene 1): acts upstream of or within, ISO | involved in, IBA; IEA; ISO

GO term: SREBP-SCAP complex retention in endoplasmic reticulum
Any process in which the SREBP-SCAP complex is maintained in the endoplasmic reticulum and prevented from moving elsewhere. The SREBP-SCAP complex is formed by the association of sterol regulatory element binding protein (SREBP) and SREBP-cleavage-activating protein (SCAP). In the absence of sterols, the SREBP-SCAP complex is packaged into COPII vesicles and travels to the Golgi apparatus to be processed. In the presence of sterols, the complex binds ER-resident proteins such as INSIG, which retain the complex in the ER.
Identifier: GO:0036316
Parent terms: is a maintenance of protein localization in endoplasmic reticulum; is a negative regulation of SREBP signaling pathway; part of cellular response to sterol
